inner labial sensillum
Caenorhabditis elegans, WormBase anatomy annotations

sensory organ of the inner labial.

Identifier: WBbt:0005116
Parent terms: is a labial sensillum
Child terms with annotated genes: inner labial neuron (1370); IL sensillum ventral right (1249); IL sensillum ventral left (1366); IL sensillum right (1091); IL sensillum left (1347); IL sensillum dorsal right (1269); IL sensillum dorsal left (1503)
Further genes annotated only to more specific terms: 2209

Genes expressed here (3):
- daf-1 (Cell surface receptor daf-1): WBPaper00004282
- nid-1 (Nidogen): WBPaper00003979
- pros-1 (Homeobox protein prospero homolog 1): WBPaper00049489
